GO term: regulation of hydrogen peroxide metabolic process
Species: Arabidopsis thaliana
Database: Gene Ontology annotations
Description: Any process that modulates the frequency, rate or extent of the chemical reactions and pathways involving hydrogen peroxide.
Identifier: GO:0010310
Synonyms: regulation of hydrogen peroxide metabolism
Parent terms: is a regulation of reactive oxygen species metabolic process
Regulates: regulates hydrogen peroxide metabolic process
Child terms with annotated genes: negative regulation of hydrogen peroxide metabolic process (1); regulation of hydrogen peroxide biosynthetic process (4); regulation of hydrogen peroxide catabolic process (1)
Aspect: biological process
Evidence codes: IDA direct assay; IMP mutant phenotype

Genes annotated directly (8):
- CDR1 (Eukaryotic aspartyl protease family protein): acts upstream of or within, IDA PMID:14765119; IMP PMID:14765119
- CRY1 (cryptochrome 1): involved in, IDA PMID:25728686
- CS26 (cysteine synthase 26): acts upstream of or within, IMP PMID:20179139
- EDS1 (alpha/beta-Hydrolases superfamily protein): acts upstream of or within, IMP PMID:18055613
- LSD1 (LSD1 zinc finger family protein): involved in, IMP PMID:18055613
- NFXL1 (NF-X-like 1): involved in, IMP PMID:16905136
- NFXL2 (NF-X1-type zinc finger protein NFXL2): involved in, IMP PMID:16905136
- PAD4 (alpha/beta-Hydrolases superfamily protein): acts upstream of or within, IMP PMID:18055613

Further genes annotated to more specific terms (5):
AT4G20860, AIRP1, RPH1, AT1G54410, AT1G19740
